Organism: Macaca mulatta
Source: Gene Ontology annotations
Aspect: biological process
Evidence codes: IEA electronic annotation

Genes annotated directly (1):
- FPGS (folylpolyglutamate synthase): involved in, IEA

Further genes annotated to more specific terms (16):
SLC46A1, DHFR2, ALDH1L1, FOLR1, GCH1, F6SNN4, SHMT2, TYMS, MTHFS, MTHFD2L, DHFR, MTHFD2, MTHFD1, MTHFR, MTHFD1L, SHMT1

GO term: folic acid-containing compound biosynthetic process
The chemical reactions and pathways resulting in the formation of folic acid and its derivatives.
Identifier: GO:0009396
Synonyms: folate and derivative biosynthesis; folate and derivative biosynthetic process; folate-containing compound biosynthesis; folate-containing compound biosynthetic process; folic acid and derivative biosynthesis; folic acid and derivative biosynthetic process
Parent terms: is a folic acid-containing compound metabolic process; is a modified amino acid biosynthetic process; is a pteridine-containing compound biosynthetic process
Child terms with annotated genes: tetrahydrofolate biosynthetic process (16); tetrahydrofolylpolyglutamate biosynthetic process (1)
